Organism: Schizosaccharomyces pombe
Source: Gene Ontology annotations
Aspect: molecular function
Evidence codes: IBA biological aspect of ancestor; ISO sequence orthology

Genes annotated directly (3):
- sec6102 (translocon subunit Sec61-like protein): enables, IBA
- srp72 (signal recognition particle subunit Srp72): contributes to, ISO
- sec61 (translocon alpha subunit Sec61): enables, IBA

Further genes annotated to more specific terms (6):
erd2, pex5, pex7, srp14, srp54, srp68

GO term: signal sequence receptor activity
Binding to a signal sequence, a short stretch of amino acids found in a protein that acts as a signal for its proper localization in the cell.
Identifier: GO:0005048
Parent terms: is a molecular_function
Child terms with annotated genes: peroxisome signal sequence receptor activity (2); endoplasmic reticulum signal sequence receptor activity (3); ER lumen protein retrieval receptor activity (1)
